Organism: Dictyostelium discoideum
Source: Gene Ontology annotations
Aspect: biological process
Evidence codes: IEA electronic annotation

Genes annotated directly (1):
- DDB_G0272544 (reduced folate carrier family protein): involved in, IEA

Further genes annotated to more specific terms (1):
mcfK

GO term: vitamin transmembrane transport
The process in which a vitamin is transported across a membrane. A vitamin is one of a number of unrelated organic substances that occur in many foods in small amounts and that are necessary in trace amounts for the normal metabolic functioning of the body.
Identifier: GO:0035461
Synonyms: vitamin membrane transport
Parent terms: is a vitamin transport; is a transmembrane transport
Child terms with annotated genes: thiamine transmembrane transport (1)
